Organism: Mus musculus
Source: MSigDB 2026.2.Mm, Mammalian Phenotype Ontology

Members (15):
- Cycs (cytochrome c, somatic)
- Disc1 (disrupted in schizophrenia 1)
- Foxg1 (forkhead box G1)
- Lrrc4b (leucine rich repeat containing 4B)
- Mvp (major vault protein)
- Ncoa6 (nuclear receptor coactivator 6)
- Ncor1 (nuclear receptor co-repressor 1)
- Pax6 (paired box 6)
- Pdzd8 (PDZ domain containing 8)
- Svbp (small vasohibin binding protein)
- Trappc9 (trafficking protein particle complex 9)
- Trim67 (tripartite motif-containing 67)
- Zdhhc13 (zinc finger, DHHC domain containing 13)
- Zfp423 (zinc finger protein 423)
- Zic5 (zinc finger protein of the cerebellum 5)

Set: MP_SMALL_THALAMUS
decreased size of the thalamus
Exact source: MP:0020527
